Disease: Autosomal recessive generalized dystrophic epidermolysis bullosa, intermediate form
Species: Homo sapiens
Database: Orphanet rare diseases and associated genes
Description: A rare dystrophic epidermolysis bullosa (DEB) characterized by generalized cutaneous and mucosal blistering that is not associated with severe deformities.
Identifier: ORPHA:89842
Parent terms: is a Dystrophic epidermolysis bullosa; is a Rare genetic disorder with corneal involvement as a major feature; is a Rare disorder with corneal involvement as a major feature

Associated genes (1):
- COL7A1 (collagen type VII alpha 1 chain): disease-causing germline mutation(s) (loss of function)
